GO term: cytosolic transport
Species: Gallus gallus
Database: Gene Ontology annotations
Description: The directed movement of substances or organelles within the cytosol.
Identifier: GO:0016482
Parent terms: is a intracellular transport
Child terms with annotated genes: Golgi to endosome transport (11); retrograde transport, endosome to Golgi (64); vesicle-mediated cholesterol transport (4); Golgi to lysosome transport (12); dense core granule transport (4)
Aspect: biological process
Evidence codes: IEA electronic annotation

Genes annotated directly (2):
- VPS53 (VPS53 subunit of GARP complex): involved in, IEA
- SRSF10 (serine/arginine-rich splicing factor 10): involved in, IEA

Further genes annotated to more specific terms (83):
- ANKFY1 (ankyrin repeat and FYVE domain containing 1)
- AP1AR (adaptor related protein complex 1 associated regulatory protein)
- AP1G1 (adaptor related protein complex 1 gamma 1 subunit)
- AP4M1 (adaptor-related protein complex 4, mu 1 subunit)
- ARL1 (ADP ribosylation factor like GTPase 1)
- CCDC91 (coiled-coil domain containing 91)
- CLN5 (ceroid-lipofuscinosis, neuronal 5)
- CLTC (clathrin heavy chain)
- CLTCL1 (clathrin, heavy chain-like 1)
- CORO7 (coronin 7)
- DENND2A (DENN domain containing 2A)
- DENND5A (DENN domain containing 5A)
- DOP1B (DOP1 leucine zipper like protein B)
- DOPEY2 (dopey family member 2)
- EHD3 (EH domain containing 3)
- EPS15 (epidermal growth factor receptor pathway substrate 15)
- EVI5 (ecotropic viral integration site 5)
- GAK (cyclin G associated kinase)
- GBF1 (golgi brefeldin A resistant guanine nucleotide exchange factor 1)
- GCC2 (GRIP and coiled-coil domain containing 2)
- GGA1 (golgi associated, gamma adaptin ear containing, ARF binding protein 1)
- HEATR5A (HEAT repeat containing 5A)
- HEATR5B (HEAT repeat containing 5B)
- IGF2R (insulin like growth factor 2 receptor)
- KIF1A (kinesin family member 1A)
- KIF1B (kinesin family member 1B)
- KLHL20 (kelch like family member 20)
- LAMP1 (lysosomal associated membrane protein 1)
- LAPTM5 (lysosomal protein transmembrane 5)
- LEPROT (leptin receptor overlapping transcript)
- LEPROTL1 (leptin receptor overlapping transcript like 1)
- M6PR (mannose-6-phosphate receptor, cation dependent)
- PHETA1 (PH domain containing endocytic trafficking adaptor 1)
- PHETA2 (PH domain containing endocytic trafficking adaptor 2)
- PIKFYVE (phosphoinositide kinase, FYVE-type zinc finger containing)
- PIP4K2A (phosphatidylinositol-5-phosphate 4-kinase type 2 alpha)
- PPFIA2 (PTPRF interacting protein alpha 2)
- PREPL (prolyl endopeptidase-like)
- RAB14 (RAB14, member RAS oncogene family)
- RAB6A (RAB6A, member RAS oncogene family)
- RAB7A (RAB7A, member RAS oncogene family)
- RAB7L1 (RAB7, member RAS oncogene family-like 1)
- RBSN (rabenosyn, RAB effector)
- RCSD1 (RCSD domain containing 1)
- RHOBTB3 (Rho related BTB domain containing 3)
- RIC1 (RIC1 homolog, RAB6A GEF complex partner 1)
- RNF126 (ring finger protein 126)
- RUFY1 (RUN and FYVE domain containing 1)
- SGSM2 (small G protein signaling modulator 2)
- SNX1 (sorting nexin 1)
- SNX5 (sorting nexin 5)
- SNX8 (sorting nexin 8)
- SORL1 (sortilin related receptor 1)
- SORT1 (sortilin 1)
- STX10 (syntaxin 10)
- STX16 (syntaxin 16)
- SYS1 (SYS1, golgi trafficking protein)
- SYT4 (synaptotagmin 4)
- TBC1D10A (TBC1 domain family member 10A)
- TBC1D14 (TBC1 domain family member 14)
- TBC1D23 (TBC1 domain family member 23)
- TBC1D5 (TBC1 domain family member 5)
- TMEM50B (transmembrane protein 50B)
- TMEM87B (transmembrane protein 87B)
- TMF1 (TATA element modulatory factor 1)
- TPCN2 (two pore segment channel 2)
- TRAPPC10 (trafficking protein particle complex 10)
- TRAPPC2 (trafficking protein particle complex 2)
- TRAPPC2L (trafficking protein particle complex 2 like)
- UBE2O (ubiquitin conjugating enzyme E2 O)
- UHRF1BP1L (UHRF1 binding protein 1 like)
- VAMP3 (vesicle-associated membrane protein 3)
- VPS26A (VPS26, retromer complex component A)
- VPS29 (VPS29 retromer complex component)
- VPS29L (VPS29 retromer complex component like)
- VPS35 (VPS35 retromer complex component)
- VPS51 (VPS51 subunit of GARP complex)
- VPS54 (VPS54 subunit of GARP complex)
- VTI1A (vesicle transport through interaction with t-SNAREs 1A)
- VTI1B (vesicle transport through interaction with t-SNAREs 1B)
- WASHC1 (WASH complex subunit 1)
- WASHC2C (WASH complex subunit 2C)
- YKT6 (YKT6 v-SNARE homolog (S. cerevisiae))
